Disease: Brugada syndrome 3
Species: Caenorhabditis elegans
Database: Alliance of Genome Resources disease annotations
Description: A Brugada syndrome that has material basis in heterozygous mutation in the gene encoding the alpha-1C subunit of the L-type voltage-dependent calcium channel (CACNA1C) on chromosome 12p13.
Identifier: DOID:0110220
Synonyms: BRGDA3
Parent terms: is a Brugada syndrome
Evidence codes: IEA electronic annotation

Associated genes (1):
- egl-19 (Voltage-dependent L-type calcium channel subunit alpha): implicated via orthology, IEA based on CACNA1C (Hsa)
